GNRH2 (Homo sapiens): relations recorded in curated interaction databases

GNRH2 interacts with APP (BioGRID) [PMID 21832049]; IGFBP4 (BioGRID) [PMID 11068878]; PTGDS (BioGRID) [PMID 11068878]; ZBTB17 (BioGRID) [PMID 11068878].